GO term: MHC class I protein complex binding
Species: Xenopus tropicalis
Database: Gene Ontology annotations
Description: Binding to a class I major histocompatibility complex.
Identifier: GO:0023024
Parent terms: is a MHC protein complex binding
Aspect: molecular function
Evidence codes: IBA biological aspect of ancestor

Genes annotated directly (1):
- tapbpl (TAP binding protein like): enables, IBA
